Organism: Mus musculus
Source: Mouse Genome Informatics, Mammalian Phenotype annotations of single-gene genotypes

Genes whose perturbation gives this phenotype (3):
- Btaf1 (B-TFIID TATA-box binding protein associated factor 1): Btaf1<m1Fme>/Btaf1<m1Fme> PMID:21419221
- Fbxl19 (F-box and leucine-rich repeat protein 19): Fbxl19<tm1.2Hko>/Fbxl19<tm1.2Hko> PMID:29809150
- Hacd2 (3-hydroxyacyl-CoA dehydratase 2): Hacd2<tm1b(EUCOMM)Hmgu>/Hacd2<tm1b(EUCOMM)Hmgu> PMID:36693621

Phenotype: delayed head development
late onset of the induction and/or differentiation of the head
Identifier: MP:0012177
Synonyms: delayed cephalic development; delayed cephalogenesis; retarded cephalic development; retarded cephalogenesis; retarded head development
Parent terms: is a abnormal head development
